Organism: Xenopus tropicalis
Source: Gene Ontology annotations
Aspect: biological process
Evidence codes: IEA electronic annotation

Genes annotated directly (1):
- ninj1 (ninjurin 1): acts upstream of or within, IEA

Further genes annotated to more specific terms (63):
- tcap (titin-cap)
- myl9 (myosin light chain 9)
- lmod2 (leiomodin 2)
- actn2 (actinin alpha 2)
- tmem182 (transmembrane protein 182)
- tnnt1 (troponin T1, slow skeletal type)
- mybpc2 (myosin binding protein C2)
- dock5 (dedicator of cytokinesis 5)
- dock1 (dedicator of cytokinesis 1)
- alpk3 (alpha kinase 3)
- tmod3 (tropomodulin 3)
- myom2 (myomesin 2)
- csrp1 (cysteine and glycine rich protein 1)
- myocd (myocardin)
- dysf (dysferlin)
- mylk3 (myosin light chain kinase 3)
- popdc3 (popeye domain containing 3)
- selenon (selenoprotein N)
- csrp3 (cysteine and glycine rich protein 3)
- actn1 (actinin alpha 1)
- ctnnd1 (catenin delta 1)
- flii (FLII actin remodeling protein)
- myl2 (myosin light chain 2)
- obscn (obscurin, cytoskeletal calmodulin and titin-interacting RhoGEF)
- myos (myoskeletin)
- dock2 (dedicator of cytokinesis 2)
- ttn (titin)
- klhl40 (kelch like family member 40)
- tmod2 (tropomodulin 2)
- myom1 (myomesin 1)
- tnnt3 (troponin T3, fast skeletal type)
- pgm5 (phosphoglucomutase 5)
- myorg (myogenesis regulating glycosidase)
- LOC105948415 (muscle M-line assembly protein unc-89)
- tmem204 (transmembrane protein 204)
- acta1 (actin, alpha 1, skeletal muscle)
- nebl (nebulette)
- csrp2 (cysteine and glycine rich protein 2)
- myof (myoferlin, gene 1)
- krt8 (keratin 8, gene 1)
- dmd.3 (LOC105946662)
- LOC100487361 (myoferlin)
- nrap (nebulin related anchoring protein)
- nrg1 (neuregulin 1)
- mybpc3 (myosin binding protein C3)
- mybpc1 (myosin binding protein C1)
- myom3 (myomesin 3)
- popdc2 (popeye domain cAMP effector 2)
- hmcn1 (hemicentin 1)
- actn4 (actinin alpha 4)
- speg (striated muscle enriched protein kinase)
- dysfl (dysferlin like)
- XB5889096 (myosin-binding protein C, fast-type-like)
- actn3 (actinin alpha 3)
- mrtfb (myocardin related transcription factor B)
- mrtfa (myocardin related transcription factor A)
- tnnt2 (troponin T2, cardiac type)
- mybph (myosin binding protein H)
- snx25 (sorting nexin 25)
- neurl2 (neuralized E3 ubiquitin protein ligase 2)
- fhod3 (formin-like 3)
- lmod3 (leiomodin 3)
- itgb1 (integrin subunit beta 1)

GO term: muscle cell differentiation
The process in which a relatively unspecialized cell acquires specialized features of a muscle cell.
Identifier: GO:0042692
Parent terms: is a cell differentiation; part of muscle structure development
Child terms with annotated genes: muscle cell fate commitment (1); smooth muscle cell differentiation (5); striated muscle cell differentiation (50); muscle cell development (52)
